GOBP_ORGANIC_ACID_TRANSPORT
Homo sapiens, MSigDB 2026.2.Hs, GO biological process

organic acid transport

Exact source: GO:0015849

Members (338):
SLC43A3, SLC1A5, SLC38A10, SLC35D1, BDKRB2, LRRC8E, PLA2R1, ABCB1, SPX, SLC38A2, CRABP2, ABCD4, SLC26A6, PLA2G2E, AVPR1B, SLCO1B3-SLCO1B7, FABP2, SLC66A1LP, PROCA1, SLC27A6, SLC1A4, SFXN1, SLC22A1, CPT1A, PLA2G1B,
SLC6A5, SLC7A5P1, SLCO1B1, ABCC3, SLC5A6, SLC25A10, PMP2, UGT1A3, SLC7A4, SLC22A6, SLC16A9, ABCD1, SLC6A12, CLTRN, SLC43A1, FABP5, SLC3A2, SLC6A15, GJA1, ARL6IP5, SLCO4A1, SLC6A9, SLC38A9, PNOC, SLC10A5,
ABCC6, SLC16A1, RBP1, SLC36A1, CPT2, KMO, ACSL3, SLC16A11, MPC2, SLC27A3, PLA2G4A, NHERF1, SLC16A14, LYN, SLC10A3, GIPC1, SFXN2, SLCO3A1, FOLR1, NMUR2, SLC7A5P2, SLC1A3, NOS2, PLA2G2A, PLA2G12A,
SLC7A9, RGS4, TNF, BEST1, PLA2G12B, SLCO2B1, SLC22A2, SLC25A1, RBP7, NCOA1, SLC7A5, LRRC8B, FABP9, SLC17A6, SLC25A44, SLC16A2, SLC16A7, SLC12A2, SLC47A1, SLC38A5, CYP4A11, SLC10A1, SLC16A13, SLC6A6, SLC13A5,
SLC16A5, SLC23A2, LYPLA1, FABP1, FABP6, SLC66A1, FABP5P3, ACE2, DRD2, PLA2G2C, NR1H4, SLC25A12, LEP, P2RX4, CASR, SLC22A7, ABCC11, NMB, SLC5A8, GOT2, SLC5A7, FOLR2, ACSL5, PLA2G5, SLC22A8,
SLC26A2, SLC7A1, APOE, ABCC10, SLC16A8, DTNBP1, EDN1, PPARD, ATP1A2, SLC38A11, ACSL1, ABCG2, SLC25A32, FABP4, ACSL4, SLC7A13, SLC26A7, SLC38A8, TNFSF11, SLC10A4, TNFRSF11A, SLC26A11, SLCO1B7, SLC7A14, SLC7A7,
ARL6IP1, SLC25A21, SLC22A13, STARD5, SLC25A20, ABCB11, PPARG, MPC1, SLC38A6, SLC25A13, SLC27A4, EPRS1, SLC25A26, ABCD3, SLC13A3, SLC7A6, SLC38A1, SLC26A8, ABCC4, PLA2G3, PRAF2, SLC6A7, RAB3GAP1, LRRC8A, SLC1A2,
NTSR1, ABAT, THRSP, SFXN3, AVP, PLA2G2F, SLC25A38, CTNS, MFSD2A, SLC6A17, MIF, CLN3, MFSD12, CLDN2, SLC51B, ADORA1, SLCO1A2, ABCD2, TMEM44, EMB, SLC22A9, OXT, SLC23A1, SLC26A1, FABP3,
SLC25A22, AKT2, ACACB, ABCB4, SLCO1B3, VPS54, GRM7, LRP2, SFXN5, AKR1C1, CES1, SLC25A15, SLC25A2, REPIN1, SLC38A7, SLC44A4, LRRC8D, SLC26A9, CYP4F2, THBS1, SLC6A14, SLC7A8, MIP, SLC25A29, ABCC1,
FABP12, SLC38A4, SLC17A5, RGS2, SLC1A1, SLC3A1, FIS1, OC90, ITGB1, SLC6A1, SLC16A12, CPT1B, ACE, FOLR3, SLC7A3, LRRC8C, KCNK1, SLC32A1, PNPLA8, CD36, SLC5A12, SLC35D2, NCOA2, SLC22A4, KCNK2,
TTYH2, SLC6A19, SLC7A10, SLC44A3, SLC2A1, PER2, SLC19A2, ALB, SLCO1C1, SLC44A1, SLC25A17, SLC17A8, MIR33A, SLC13A2, TSPO2, AKT1, GRM2, RBP5, PSAP, SLC26A3, SLC17A7, SLC6A11, CEACAM1, SLC16A4, IL1B,
ATP8B1, RPS6KB1, SLC1A7, SYT4, SLC7A2, SLC36A4, AKR1C4, ABCC5, SLC51A, NPY5R, LLGL2, SLC16A6, SLC16A10, SYK, GABBR1, SLC6A13, SLC25A45, SLC6A20, PLA2G10, SLC27A1, STXBP1, ABCC2, SLC10A6, ADORA2A, DRD3,
SLC36A2, SLC26A4, PLA2G2D, SLC44A5, TTYH3, SLC22A11, RXRA, IRS2, SLC36A3, TTYH1, SLC10A2, SLC6A8, SLC46A1, SLC7A11, SLC35G1, UCP2, SLC25A35, SLC38A3, RBP2, SLC25A18, PPARA, SLC26A10P, DRD4, SLC44A2, SLC1A6,
SLC19A1, FABP7, SLC43A2, MPC1L, SLC15A4, SLC27A2, SLC25A11, SLC26A5, AVPR1A, SLCO2A1, SLC27A5, SLC16A3, CRABP1
